Organism: Mus musculus
Source: Enrichr library ESCAPE
Set type: gene sets from embryonic stem cell studies: binding targets, perturbation responses, interactions and screen hits
Resource: http://www.maayanlab.net/ESCAPE/

Genes (1931):
Hecw1, Efr3b, Cntn4, Kazald1, Plekhh3, Prok2, Sertad3, Kctd1, Slc47a1, Npas3, Fosl1, Lamp5, Foxb1, Rgmb, Il10ra, Cbln4, Gpr88, Dlx1, Usp44, Boc, Tnfrsf21, Foxp4, Lrfn5, Kcnj3, Wnt2b,
Lpcat2, Sctr, LOC547127, Gp5, Cnksr2, D11BWG0517E, Rtl5, Trpc1, Nell2, Ar, Abtb3, Fzd4, Matn4, C1ql3, Hivep3, Lbx2, Nefl, Fli1, Aldh1a3, Fgf8, Trpc6, Ank, Gja3, St8sia4, Aebp1,
Dusp26, Ntn4, Rab6b, Phox2b, Plagl1, Oxtr, Nags, Sgk3, Vwa2, Nab1, C78409, Kcnc2, Gata4, Insm1, Hoxc10, Tgfb2, Nt5e, Cplx2, Lipa, Arfgef3, Vipr1, Tenm4, Grhl2, Dbx1, Olig3,
Clvs2, Nkx2-3, Ky, BC029169, Nrp1, Itpka, Hoxb6, Ctdspl, Dock3, Shroom1, Htr7, Zfpm1, Frmd4b, Nkain2, Kif1a, Gab2, Adgrb2, Cdkn2c, Gata3, Ascl1, Ralyl, Npnt, Grem1, Galnt16, Cav1,
B4galnt1, C1ql4, Wnt4, Nhlrc1, Itga4, Gramd1b, Zfp385b, Tmem54, Pitx1, Kcnk2, Endod1, Eepd1, Hey1, 6330500D04RIK, Pth1r, St3gal1, Nfib, Usp25, Hs6st2, Slc9a3, Sox18, Thsd7b, Bcl2, Hoxb5, Vash2,
Ddx39a, Syt12, Adcyap1r1, Col27a1, Podxl, Thbd, Nell1, Hoxc4, Dkk2, Man1a, Atp10a, Oaf, Bcl11a, Cdx2, LOC625638, Smad6, Slc16a12, Pgk1, Nkx2-2, Ror2, Rora, Esr2, Plcl2, Ugt1a1, Grin2b, Coch,
Hoxd1, Ntm, Cdc50b, St6galnac5, Kank1, Mecom, Fam131b, Cldn3, Bmp8b, Hoxd13, Foxe3, Tfap2c, Mcub, Rnf220, Nphs2, Slc35f1, Smad9, Ncald, Dlgap2, Tmem163, Chsy3, Scube1, BC057371, Tmem229a, Mfsd2a,
Cryba2, T, Igfbpl1, Egr3, Runx1, Slc68a1, Sorcs3, Tnfrsf19, Tmem121b, Emx1, Adcy1, Plcg2, Apba2, Cntln, Mfhas1, Cxxc4, Nr2e1, Ca2, Sema3d, Foxd3, Limch1, Cadm2, Foxa1, Farp1, AW548124,
Col19a1, Pou3f3, Adcy8, Fibcd1, Elovl4, Igfbp7, Shisa3, Tnfsf11, Gata6, Gria3, Myrip, Haglr, Gucy2e, Hcrtr2, Hmx2, Eva1a, BC004044, Dkk1, Ly6m, Fgfbp3, Mixl1, Mafa, Fgf10, Rgs20, Gldn,
Slc16a11, Rasl10a, Itpr2, Flnc, S1pr1, Scarf2, Nrgn, Klhl1, Adora2a, Adora2b, Sfrp2, Bhlha9, Ak5, Tbx18, Gbx2, Npr3, AI851790, Pkdrej, Zfp36l3, Kitl, Coxfa4l3, AI595406, Kank4, Lhx1, Hoxa5,
Dtx4, Lrrtm1, Hs3st3a1, Tmem178, Synm, Plppr5, Arhgap19, Rbm24, L3mbtl3, Bcorl1, Tub, Dio3, Tesc, Zfpm2, Mycl, Sfmbt2, Prima1, Cnppd1, Nog, Slc4a4, Zfp503, BC038286, Smyd2, Cdh3, Gpc5,
Sox1, Prdm13, Kdr, Il15ra, Plxnd1, Cdk14, Negr1, Tbx20, Stac2, Ust, Klf5, Cdh11, Tshz3, Cimap1b, Neto1, Grik3, Bhmt2, Stxbp6, Shisal2b, Ltbr, Cited1, Dhh, Zmat4, Kmt2c, Ephx4,
Cngb3, Dab1, Sema6a, Nipal2, Mab21l2, Cdh4, Gpr156, She, Spata31e2, Lyn, Rprm, Itgb2, Camk1d, Gusb, Igfbp6, Map4k4, Ret, Arsj, Dpp4, Rgs7bp, Adcy3, Prom1, Itgb8, Ndnf, Lrp8,
Atp2b3, Megf10, Slco3a1, Casr, Ccno, Rgma, Aldh1a2, A330008L17Rik, Top6bl, Gdf7, Ghsr, Zmiz1os1, Bdnf, Prdm16, Ntsr2, Alk, Shtn1, 40971, Ngef, Cdx4, Jam3, Fgf3, Kcnd2, Cbx8, Ppp1r1b,
PUNC, Dmrt1, N4bp2l1, Skor1, Eva1c, Efnb2, Tdrd1, Casp7, Prph, Popdc1, Zbtb7c, Lpar3, Ankrd33b, Klhl40, Sncaip, Itpripl2, Hes7, Rax, Sstr1, Lad1, Prlhr, Gfra4, Gpm6b, Tlcd4, Tnfrsf8,
Tmprss2, Tbx22, Plekhh2, Cebpd, Mapk11, Frmd3, Dmgdh, Chst11, Sdc1, BC043934, Lrrc7, Nptxr, Col5a1, Cyp2r1, Emilin2, Smad3, Plxdc2, Gas1, Pax5, OTTMUSG00000006683, Csgalnact1, Twist1, Pgcka1, Fras1, Tgfbr2,
Olig1, Bach2, Cdh8, Ebf2, Hapln4, Sez6l, Ppm1l, Cilp2, Foxl2, Cckbr, Sesn1, Fgfr2, BC004853, Alx4, Dmrt2, Lipg, Lmo1, Dmrta2, Hsd17b1, Crabp1, Scin, Medag, Ifnlr1, Hoxb1, Snx22,
Cdh2, Hes5, Nlrp6, Abcg4, BC030500, Pmp22, Tescl, Ascl2, Nfix, Nkain3, Bahd1, Hcn4, Gpc3, Rem1, Meis1, Popdc3, Olig2, Lgi2, Plppr1, DBC1, Zfp711, Cables1, Pef1, Hpcal4, Tlx3,
Pcsk9, Pou3f2, Nol4, Pwwp2b, Chst3, Camk2b, Hoxc6, Map3k5, Cacna1e, Hnf1b, Thyn1, Wnk2, Map6, Kcnk15, Sim2, Scn4b, Slit1, Eif4e3, Slc9a5, Cd24a, Hrk, Creb3l1, Zbtb16, Ihh, Pfdn4,
Bcor, Six6, Sprr1b, Ovol2, Mmp9, Sox7, Hmga2, Gab1, Igf2, Sox1ot, Cped1, Resp18, Adamts19, Plcb1, Prkch, Agbl2, Ajm1, Gsc, Bcan, Rasgrf1, Col4a3, Kcnf1, Tram2, Cd83, Zic4,
Lrig3, Itga11, Npy, Mllt3, Npr1, Homer2, Id3, Lrat, Aff3, Rab20, Slc6a3, Ebf3, Drd2, Nlgn1, Epas1, Hlf, Sertm1, Rfx4, Atf3, Pianp, Tmem132d, Lhx8, Ch25h, Pdzrn3, Trim47, Has3,
Hoxd11, BC030477, Irx2, Dnajb3, Myb, Cacng4, Mapt, Ephb1, Dusp2, Crhbp, 1700001O22Rik, Cdh20, Cemip, Pknox2, Dgki, Ccdc198, Hoxd9, Fhdc1, Cd302, Taco1, Lgr5, Ca11, Osr1, Rtn4rl1, Ocln,
Rtl4, Hmgn3, Hoxb9, Pon2, Pou3f4, Dpp10, Tmem132e, Otx2, Kl, Prelid3a, Galnt13, Chst8, Dock8, Fbxl7, Hoxa11, Fgfr3, H2ac1, Slitrk5, Lrrk1, Samd14, Six1, Adarb1, Trpc5, Nppc, Gfi1,
Serpine2, Boll, Ubtd2, Zfyve28, Slc22a3, Sphk1, Foxa2, Msx1, Svep1, Lrrc3b, Foxf2, Chrdl2, MRG1, Slc16a2, Hdgfl3, Dbndd1, Nptx2, Sox30, Faxc, Sall2, Pax3, BC030476, Dlx3, Gjc1, Kcnmb4,
Podn, Wnt1, Elfn2, Dmrta1, Cgas, Enpp1, Bcl11b, Ano5, BC039093, Fbxo32, Tspan2, Csf1, Pax6, Aif1l, Rnf150, Gatm, Adcy7, Drd4, Lrp1b, Lhfpl2, Hs3st3b1, Kcnma1, Ppara, Pcdh7, Edil3,
Hsf4, Nr2f2, Rorb, Irx6, Nfe2l3, Lmo2, Adra2a, Sox3, Sgpp1, Grid2, Hspb2, Frzb, Pcdh18, Tbrg1, Ripply3, Sertad4, Fam78a, Trib2, Ca10, Prkag2, Ndrg1, Dpysl4, Mmp25, Mmp16, Gprin3,
Pax2, Lypd6b, Dlk2, Wnt7b, Gdpd5, Jph3, Mrc2, Cyp4x1, Ache, Cdc42ep3, Cobll1, Gpr27, Cttnbp2, Sowaha, Bmp2, AW146242, Sstr5, Slc6a4, Bok, Lmx1a, Ccdc177, Pik3ap1, Calca, Igfbp4, Dok5,
Ppp2r2b, Rsph6a, Nrn1, Galr1, Fzd10, Clmp, Frem2, Rgs10, Rai2, Caln1, Calb1, Vsnl1, Chsy1, Arhgap10, Kcnk10, Htr1b, Auts2, Cnr1, Htr1f, P3h2, Brinp2, Nat8l, AW125753, Irx5, Celsr2,
Enox1, Hoxc11, Brpf1, Ca7, Npy2r, Slc5a1, Ace, Abcb4, Fstl4, Cd14, Foxd1, Neurog3, Mpz, Atp7b, Adrb1, Grm3, Zbtb4, Maf, Bsx, Dmbx1, Gdf10, Osmr, Zfp469, Pcdhac2, Bicc1,
Irf2, Dach1, Hoxa10, Pcdhgb1, Ltbp2, Clstn1, Prox1, Cpxm2, En1, Hcrtr1, Tbx21, Wrap73, Dlk1, Wnt7a, Ap2b1, Opcml, Galnt17, Timp2, Cpne8, Msx3, Nxph4, Il1rl2, Entpd2, Kcnk12, Trpc4,
AF529169, Marveld3, Rgs2, Cavin1, Cxcl14, Srms, Ccdc85a, Dmrt3, Ina, Hnrnph1, Grp, Khdrbs2, Msc, Prkg1, Trhde, Shc3, Mcidas, Adamts18, Ngb, Lamb1, Otop1, Nxph2, Adgrg6, Dipk1c, Sema3f,
Pcdhga12, Pcdh17, Pdx1, Mboat1, Bmp1, Ly6h, Slc7a4, Arhgef26, Ecel1, Slit2, Foxe1, Adgrb1, Shc4, Lox, Lancl3, Nxph1, Mesp1, D430041D05Rik, Sox17, Kcnq4, Tbc1d9, Tbx5, Zic2, Tafa3, Arsb,
Eml6, Wnt5a, Onecut2, Bmper, Fosl2, Dhrs3, Stk32c, Tcf3, Adam33, Fam78b, Scara3, Epor, Ankra2, Pou4f3, Arhgap31, Liat1, Gjb2, Ccnd2, Zfhx4, Dysf, Zfp467, AB041803, Slc25a24, Me3, Spc25,
Irx3, Shox2, Gadd45g, Oxt, Sfrp5, Col2a1, Pdap1, Tfap2e, Prkd1, Pde10a, Thbs1, Slc6a17, Golim4, Rab27b, Astn2, Pcdha12, Susd3, Fhod3, Calcr, Camkk1, Zhx1, Ripk4, Lysmd2, Rxrg, Adra1b,
Bmp6, Ntsr1, Irf5, Sox4, Bace2, Olfm2, 5730410E15RIK, Pcdha11, Plppr4, Rcsd1, Cacng2, Ntrk3, Tpm1, Sema5b, Gabra4, Tmem63a, Tfap2d, Fndc3b, Lhx9, P2ry2, Kcna2, Gsap, Foxj2, Ntn1, Duoxa2,
Esx1, Crlf1, 41155, Kcna6, Snph, Dennd11, Zc3hav1, Sntg1, Bmp3, Clstn2, Nkx2-5, St8sia3, Slc6a20a, Fam184b, Adra1d, Nmnat2, Plxnc1, Vav3, Cdh6, Kif26b, Pxdc1, Cyp2c55, Kcnq5, Tnfsf9, Kcnq3,
Nrp2, Hand1, Edaradd, Slitrk3, Syt10, Irf8, Rspo2, Tox, Satb2, Gabbr2, Abcb9, Cacnb2, Pbx3, Hoxa3, Gm5089, Extl1, Gdnf, Sycp1, Sncb, Rbp4, Gpr50, Gpr176, Wnt6, Kcnq1, Ltk,
Atp2b2, Ctnnd2, Necab2, Nectin1, Tdrd6, Tbx2, Ptprt, Asic2, Bnc1, Abtb2, Lrrc8c, Gpat3, Tnfaip2, BC017647, Kcnk9, Htra1, Tbx15, Col14a1, Egr2, Gfra2, Prr5l, Hoxc12, Otp, Alcam, Gda, Kcnc4,
Mtus1, Sall3, LHFP, Macrod2, Tmem215, Trim7, Ptprb, Slc32a1, Rab31, Commd3, Camk2d, Alox15, Kcnab3, Cpeb1, Il6ra, Slc24a2, Ccdc185, Nfil3, Grik1, Fgf15, Efna5, Cacnb3, Rock2, Ednrb, Slc47a2,
Onecut3, Syt16, Ca4, Hoxb7, Adamts2, Ptpru, Gata2, Gas6, Snx33, Gpr37, Slc41a2, Sel1l3, Tal1, Pcdhgc4, Htr1a, 6430706D22Rik, 4930524B15Rik, Gm5878, Grin2a, Arhgap29, Cdc14b, Lamtor3, Chrna5, BC052055, Tnxb,
Kctd12, Hoxc9, Ebf4, Efna3, Fgf16, Itgb3, Ankrd34b, H2-Ab1, Baiap2l1, Gpr150, Cdkn2a, Reep1, Abca5, Cyp4v3, Atoh1, Ptf1a, Kcnh3, BC038822, Ptger3, Meox2, Syt6, Wnt3, Strip2, Card10, Slc27a2,
Galnt14, Dpysl5, Rxfp3, Barhl2, Slc6a5, Nhlh2, Gbx1, AW544981, Megf9, Pllp, Tmem114, Wnt10b, Adamts7, Gpr101, Tgif1, Glis3, Ikzf1, Mal2, Onecut1, Bmi1, Lrfn2, Gnal, Amer2, Chst15, Lrp2,
Vim, Wls, Adam12, Osbpl6, Lrrn2, Smo, Gm5069, Zfp536, Klrd1, Fzd1, Nkd1, Kcna4, Npr2, Eya1, Shisa6, Tshz1, Esrrb, Bmp7, Arhgap45, Samd4, Chat, Stc2, Col15a1, Nes, Ptprm,
Npy5r, Apbb1ip, Ccnd1, Hivep2, Lrp4, Hes2, Ankrd63, Slc7a8, Tfap2b, Slc22a4, Grm7, Pde4dip, Hoxa9, Tspan12, Mmp17, AU042651, Tnfrsf1a, Six3, Irs4, Faah, Hmx1, Or13p3, Mfsd1, Kremen2, Slc60a1,
Lbx1, Nr5a1, Cavin3, Rassf10, Tigd5, Dlx2, Cwh43, Mc4r, Acot3, Egr4, Rftn1, Mansc1, Ntf3, Grm8, Pdgfra, Gabra5, Satb1, Drgx, Htra4, Grik2, Tmcc3, Plk5, Hr, Gpc6, Plekho1,
Cldn23, Adora1, Hecw2, Disc1, Cadps, Prr16, Fibin, Cox8c, BC063749, Camk4, Cdc42ep1, Cadps2, Thy1, Vldlr, Gnas, Tgfbr1, Tcam1, Fbln7, Gsx2, Hoxd3, Nrip3, Hand2, Mal, B4galnt2, Mmp28,
Atoh8, Adamts15, C1ql1, Ptpro, Tifa, Eml1, Pou4f2, Tsnax, Dmtn, Duox2, Trpm7, Catsperz, Morc4, Flrt2, Galnt12, Foxb2, Nefm, Mical2, Thpo, Ngf, Mycs, Taf7l2, Mamld1, St3gal6, Plekhg3,
Nbl1, Hoxd10, Cyp24a1, Gm7276, Tnr, Pcdhac1, Pard3b, Rel, Inhbb, Adgra2, Rgl1, Dtx1, Zdhhc14, Fev, Mogat1, Mlxipl, Hoxd12, Sstr4, Traf4, AI593442, Hlx, Slit3, Prdm6, Pde5a, Pdgfb,
Hoxc13, Tmem35a, Lhx2, Jdp2, Pax8, Osbp2, Klhl23, Smoc2, Aadat, Dbndd2, Hoxa1, Pde3b, Drd5, Fbn1, Abhd6, Kcnk4, Ppp1r3b, Erich2, Cyp26a1, Traf5, Corin, Smarca2, Lbh, Skida1, Wdr86,
Hoxb8, Osgin2, Calhm6, Abhd15, Exoc3l2, Adarb2, Grid1, Dlx4, Gna14, Wnt9b, Phox2a, Hs6st3, Prr18, Plau, Fst, Ntn3, Tacstd2, Slc30a2, Ctif, Lyzl4, Dgat2, Prdm14, Gata5, Bcl6b, Nfia,
Islr2, Osr2, Hnrnpa2b1, Tnfaip8l3, Slc44a5, Ptpre, Tspan7, Unc5c, Slc6a11, Cnnm1, Slc30a3, Gsdme, Ptx3, Cxcr4, Cx3cl1, Dll4, Sp9, Tpbg, Scube2, Gad1, Fgf9, Trp73, Fam181b, Jph4, Kcna1,
Tbc1d4, Plod2, Prickle1, Twist2, Penk, Tbc1d1, Adcy5, Creg2, Adamts5, Adamts1, Kcna5, Foxi2, Tgfa, Slc8a3, Gpr6, Parp12, Vstm2b, Mbp, Gprc5b, Sez6, Adamts8, Myod1, Pigz, Ier5, Kcnj4, Cbr3,
Ano10, Pcdhga11, Slc2a13, Cacna1h, Henmt1, Adra2b, Grm4, Celf4, Sntb1, Luzp2, Vstm2a, Elfn1, Slitrk4, Shh, Nrcam, Otx1, St8sia5, Adamts17, Epha7, Col25a1, Cacna1i, Kcng3, Ntng1, Zfp521, Lrrn4,
Zfp608, Nrk, Wnt10a, Tmem200a, TMEM28, Antxr2, Jun, Cd44, Ccbe1, Fgf12, Esrp1, Gfra1, B3glct, Cpne7, Spmip4, BC061194, Slc1a2, Cldn5, Gdpd1, S1pr3, Rbm5, Sptbn2, Nkx2-1, Kbtbd12, Tgfb1,
Gm266, Itpkb, Fbn2, Kcnj6, Kcnd3, Ankrd44, Zfp422, Cacnb4, Csmd1, Lmx1b, Rspo1, Neurog2, Pcdhgb7, Cpne2, Prss23, Lef1, Cldn1, Cyp27b1, Evx1, Slc7a2, Igfbp3, Fzd6, Epha6, Nkd2, Cabp7,
Nicol1, Irx4, Sema5a, Hhat, Rasgrf2, Adra2c, Fam163a, Foxq1, Cdh13, Or2i1, Irs1, Cpeb2, Lfng, Axin2, Rbpjl, Sox9, Fbp1, Foxo6, Rasef, Dll1, Htr5b, C1qtnf4, Efhd1, Sh3rf3, Gsx1,
Plbd1, Pals1, Klrg2, Adad1, Jazf1, Dzip1l, Epha5, Insyn1, Ppp1r14c, Mafb, Nexn, Hoxa4, Scube3, Emilin3, Sowahd, Nr4a2, Htr6, Snca, Tmeff2, Edn1, Ube2l3, Vgll2, Fgf2, Tril, Agap2,
Dusp14, Arx, Cdkl1, Pitpnm3, Oprd1, Dpf3, Mdga2, Drd1, Ucn, Etv2, Bmp4, Prrx1, Fam110c, Tlx2, Npas2, Cav2, Zbtb46, Spock3, Gad2, Pag1, Pappa, Atp6v1c2, Lonrf3, Cbx4, Cdk5r2, Fzd2,
App, Pcdhgb6, Avp, Siah2, Dok1, Bhlhe41, Mab21l1, Tfap2a, Kcnk13, Tgfb1i1, Lrrtm3, Trpm6, Pou3f1, Crym, Col4a1, Prdm8, Esrrg, Npas1, Reln, Tbr1, Ppm1e, Insm2, Bend7, Ltbp1, Kcnv1,
Unc5d, Cacna1g, Rassf5, Ptger2, Pcdhgb5, Pcsk1, Hoxa7, Colec12, Cd70, Cnih3, Barx1, Colgalt2, Crisp4, Sp5, Fgf20, Pcdh10, Ddit4l, Galnt3, Ppp3cc, Prkcb, Chrm3, Zic1, Six2, AI427122, Fbln5,
Parva, Hoxc5, Snn, Pkp1, Cacna1d, Arsi, Barx2, Cacna2d2, Isl2, Pkib, Lhfpl3, Uncx, Fjx1, Egr1, Xylt1, Wnt11, Prrx2, Gpr12, Sgpp2, Fgf13, Copg1, Cyp2j13, AB041550, Lrrc4, Spock1,
Ptpn5, Tnfrsf11a, Dscam, Macir, Avpr1a, Chst7, Gpr45, Gnai1, Mmd, Foxd4, Chd3, Mdga1, Tbx4, Foxc2, Nrros, Cck, Pth2r, En2, Cebpa, Alox12, Gem, Degs2, Klhl14, Parp8, Stx3,
Ikzf3, Foxd2, Vax2, Pcdh8, Sowahb, Fermt1, Ppp2r2c, Kcne5, Skap1, Etnk2, Gabra2, Fgf18, Pde3a, Slc39a8, Kctd8, Sobp, Prkcq, Hoxb2, Helt, Ltap1, Grem2, Mroh5, Rgs17, Dnaja4, Cd244a,
Flt1, Tmem181a, Mos, Phldb1, Glis1, Unc5b, Slc5a8, Amigo2, Foxc1, Sema6d, Grb10, Kcnt1, Vash1, Cntnap1, Ncam1, Kcns3, Nkx3-1, Samd5, Alox5, Slc43a1, Irx1, Mmp7, Pld5, Slc34a2, Nxf2,
Lypd1, Hoxb13, Bhlhe23, Eomes, Doc2b, Lepr, Atp8b1, Gucy1b1, Kcnq2, Cxcl16, Cacna2d3, Nsg1, Eya4, Sp8, Kcne3, Lpl, Kirrel3, Bin1, Pax9, Ltb4r1, Rab8b, Mppe1, Nkx2-4, Slc30a10, Vsx1,
Cdkn1c, Pgr, Il1rapl2, Tsc22d3, Adamts3, Vax1, Ehd3, B3gat2, Vrtn, Nkx6-2, Prkg2, Epha4, Atp12a, Dscaml1, Slc24a4, Gdf6, Dpp6, Ppm1h, Flt3, Pax1, Mn1, Ube2j1, Mdfi, LOC545291, Rgs9bp,
Lgr6, BC021891, Mgarp, Lta, AI646023, Slc27a3, 9130008F23Rik, Spmap2l, Shisa2, Egflam, Lpar1, Gulp1, Myo5b, Foxf1, Chrd, Slc6a2, Tada1, Syn2, Paqr9, Rasgrp1, Irf4, Ryr2, Hs3st5, Hs3st2, Mmp15,
D930020B18Rik, 41160, Adgrg2, Sdk2, Tac1, Ebf1, Pxdn, Cxcl12, Nrg3, Atoh7, Ovol1, Col4a2, Egfr, Ica1l, Ca8, Mcl1, Arhgap6, Map3k8, Cdh22, Gkap1, Obi1, Zhx2, Slc9a2, St6gal2, Col13a1,
Wnt2, Tbx1, D630044L22Rik, Foxg1, Sort1, Spon1, Tm6sf1, Pax7, Plxna4, Bhlhe22, Hoxa2, Rgs6, Col12a1, Slc25a21, St8sia2, Pitx3, Loxl1, Vegfc, Slc7a14, Peli2, Gabra1, Cdkn2b, Megf11, Sypl2, Slc1a6,
Efnb1, Tmem255a, Zmynd15, Prokr2, Nkx1-2, Mkx, Casz1, Kcnj8, Adamts20, Tex12, Irak3, Batf3, BC057552, Pde8a, Rbm43, Nr4a3, Ccr10, Ccr9, Msx2, Hrh2, Slc16a9, Prkce, Antxr1, Tmtc1, Dusp4, Stxbp5,
Slc35d3, Cyp1b1, Syt2, Sox11, Scn5a, Pou4f1, Nptx1, Hoxb4, AI314180, Stat1, Rassf2, Aff2, Dlx5, Trpa1, Rhbdl3, Cacna2d1, Isl1, Wnt3a, Gp1bb, Grin2c, Sox21, Spsb4, Kcna3, Kcnc1, Fezf2,
Htr2c, Gpr83, Nr2f1, Tgfbr3, Gabrb1, Ptger4, Fgf5, Fhl2, Rgl3, Smarcd3, Tlx1, Rrad, Hic1, Galnt18, Pitx2, Prom2, Ffar4, Icam5, Emx2, Clic6, Amfr, Tcf21, Esam, Chst2, Nfxl1,
Srd5a2, Cbln1, Rhobtb1, Nfatc2, Adm, Adgrl3, Ptprj, Cachd1, 9430077A04Rik, Jph1, Neurog1, Slc16a14, Chrdl1, Duoxa1, Hmx3, S1pr5, Znrf4, Smpdl3a, Vsx2, Foxl1, Wt1, Gng4, B2m, Lats2, Per2,
Tspan5, Clcf1, Spats2l, Slc22a23, Pthlh, Id4, AA407452, Nebl, Lhx6, Pcdh11x, Sidt1, Ccn1, Rerg, Itga7, Crhr1, Ptgis, Lhx5, Ndn, P2ry1, Myh11, Arg2, Foxa3, Fzd8, Elapor2, Zkscan8,
Neurod2, Nkx2-9, Aqp5, Nfatc1, Col26a1, Lrrn1, Rpl22l1, Wnt16, Gpr149, Grb14, Pcdhgc3, Nkx3-2, Hoxd8, Dok6, Rspo3, Igf2bp2, Pcolce2, 2510009E07Rik, St8sia6, Adra1a, Slc26a4, Ntrk2, Prr15, BC062109, Evx2,
Lin7a, Col4a4, Cox4i1, P2rx5, Gria2, Nin, Pcdh1, Sox6, Fam184a, Hoxc8, Rnf152, Pgap4, Vcan, Uvrag, H2bc1, A830073O21Rik, Alx3, BC022651, Rnf227, Igfbp5, Eef2k, Hoxa13, Hoxa6, Metrnl, C1ql2,
Hoxb3, Il20ra, Sirpa, Nmi, Vwc2, Tulp1, Utp18, Prss12, Sim1, Nkx6-1, Myo16, Fut4, Hspa2, Snap91, Phlda2, Comp, Fat4, Tll1, Mnx1, Hpgd, Moxd1, Afap1, Dock11, Rprml, Slc7a11

Set: CHiP SUZ12-18974828
Study: PMID:18974828
